20035825-Table1
Homo sapiens, Harmonizome dataset GeneSigDB Published Gene Signatures

Study: PMID:20035825
Link: http://genesigdb.org/genesigdb/signaturedetail.jsp?signatureId=20035825-Table1
Set type: PubMedID
Association: gene-PubMedID associations by PubMedID of publication reporting gene signature
Measurement: association by data aggregation

Genes (19):
- SLC25A37 (solute carrier family 25 member 37)
- ALAS2 (5'-aminolevulinate synthase 2)
- TXNIP (thioredoxin interacting protein)
- TSC22D3 (TSC22 domain family member 3)
- HBG2 (hemoglobin subunit gamma 2)
- FECH (ferrochelatase)
- MSH6 (mutS homolog 6)
- FGF8 (fibroblast growth factor 8)
- MB (myoglobin)
- HSP90AB1 (heat shock protein 90 alpha family class B member 1)
- REV3L (REV3 like, DNA directed polymerase zeta catalytic subunit)
- FN1 (fibronectin 1)
- ANGPTL4 (angiopoietin like 4)
- H2AX (H2A.X variant histone)
- POLD3 (DNA polymerase delta 3, accessory subunit)
- C1S (complement C1s)
- RSAD2 (radical S-adenosyl methionine domain containing 2)
- BRCA2 (BRCA2 DNA repair associated)
- LTA4H (leukotriene A4 hydrolase)
